Triticum monococcum: curated Gene Ontology annotations
Source: UniProt-GOA
Evidence codes: IDA direct assay; ISS sequence or structural similarity

methionine adenosyltransferase activity (molecular function, GO:0004478)
- SAMS1 (S-adenosylmethionine synthase 1): enables, ISS

cytoplasm (cellular component, GO:0005737)
- P02865 (Omega-gliadin): located in, IDA PMID:12741823
